GO term: negative regulation of NLRP3 inflammasome complex assembly
Species: Macaca mulatta
Database: Gene Ontology annotations
Description: Any process that stops, prevents or reduces the frequency, rate or extent of NLRP3 inflammasome complex assembly.
Identifier: GO:1900226
Synonyms: down regulation of NALP3 inflammasome complex assembly; down regulation of NLRP3 inflammasome complex assembly; down-regulation of NALP3 inflammasome complex assembly; down-regulation of NLRP3 inflammasome complex assembly; downregulation of NALP3 inflammasome complex assembly; downregulation of NLRP3 inflammasome complex assembly
Parent terms: is a negative regulation of protein-containing complex assembly; is a regulation of NLRP3 inflammasome complex assembly; part of negative regulation of inflammasome-mediated signaling pathway
Regulates: negatively regulates NLRP3 inflammasome complex assembly
Aspect: biological process
Evidence codes: IEA electronic annotation

Genes annotated directly: involved in, IEA (13):
TRIM65 ABHD17A NLRC3 MEFV ZDHHC12 FBXL2 CPTP TREM2 ZNFX1 HSPA8 PYDC2 FAM120A ABHD8
